Organism: Drosophila melanogaster
Source: Alliance of Genome Resources disease annotations
Evidence codes: IEA electronic annotation

Associated genes (1):
- crb (crumbs): implicated, CEA (crb<p13A9>) PMID:31834921 | implicated via orthology, IEA based on CRB1 (Hsa), Crb1 (Mmu)

Disease: retinitis pigmentosa 12
A retinitis pigmentosa that has material basis in mutation in the CRB1 gene on chromosome 1q31.3.
Identifier: DOID:0110358
Synonyms: retinitis pigmentosa with or without paraarteriolar preservation of retinal pigment epithelium; RP12; RP WITH OR WITHOUT PPRPE; RP WITH OR WITHOUT PRESERVED PARAARTERIOLE RETINAL PIGMENT EPITHELIUM
Parent terms: is a autosomal recessive disease; is a retinitis pigmentosa
